MGI Mammalian Phenotype 2017
Organism: Mus musculus
Source: Enrichr
Each entry lists genes associated with a phenotype.

## MP:0010883 trachea stenosis
Genes: Traf4, Fstl1, Hoxa5, Cacna1h

## MP:0010887 pale lung
Genes: Wwtr1, Errfi1, Creb1, Adam17

## MP:0010890 decreased alveolar lamellar body number
Genes: Pthlh, Abca3, Ndst1, Lhx4, Fstl1, Hsd11b1

## MP:0010891 increased alveolar lamellar body number
Genes: Sftpc, Npc2, Adgrf5, Cby1

## MP:0010894 pulmonary alveolar edema
Genes: Nos3, Ahr, Chd2, Asah1

## MP:0010896 decreased lung compliance
Genes: Sftpb, Ednra, Zscan10, Cav1, Cby1, Ada, Adamts7

## MP:0010897 abnormal bronchiole epithelium morphology
Genes: Abca3, Lox, Itga3, Pura, Egfr, Hoxa5

## MP:0010898 abnormal pulmonary alveolus epithelium morphology
Genes: Bloc1s6, Sftpd, Cldn18, Egfr

## MP:0010901 abnormal pulmonary alveolar parenchyma morphology
Genes: Dkc1, Mfap4, Cav1, Nkx2-1, Cby1, Sftpa1, Npas3, Hoxa5

## MP:0010908 dilated pulmonary alveolar ducts
Genes: Kl, Fut8, Mmp14, Atp7a, Fbn1, Tlr4

## MP:0010911 abnormal pulmonary acinus morphology
Genes: Rab38, Lox, Rgn, Nkx2-1, Egfr, Hoxa5, Fgfr2

## MP:0010912 herniated liver
Genes: Nprl3, Shroom3, Apob

## MP:0010922 alveolitis
Genes: Wwtr1, Spta1, Akna, Fbn1

## MP:0010924 abnormal osteoid morphology
Genes: Naca, Terc, Usp1, Fgf23, Phex

## MP:0010929 increased osteoid thickness
Genes: Nbr1, Serpinf1, Ano6, Fgf23

## MP:0010932 increased trabecular bone connectivity density
Genes: Xylt1, Agtr2, Mitf, Sost

## MP:0010933 decreased trabecular bone connectivity density
Genes: Wwox, Abcb4, Notch2, Vcp, Tmem119, Chsy1, Cldn18, Fig4

## MP:0010934 increased subcutaneous adipose tissue amount
Genes: Gucy2c, Csf2, Pon3, Insig1, Samd4, Terf2ip, Hsd11b1, Lztfl1

## MP:0010935 increased airway resistance
Genes: Sftpc, Cav1, Lpar2, Aqp5, Ada, Ccr4, Npas3

## MP:0010936 decreased airway resistance
Genes: Pla2g4a, Cby1, Clca1, Lamc2, Ncf1, Adamts7

## MP:0010937 increased total lung capacity
Genes: Edn2, Mfap4, Atp7a, Fbn1, Adamts7

## MP:0010939 abnormal mandibular prominence morphology
Genes: Hhat, Dlx6, Ctnnb1, Aldh1a2, Mthfd1l

## MP:0010940 abnormal maxillary prominence morphology
Genes: Hhat, Ctnnb1, Rdh10, Aldh1a2, Mthfd1l, Otx2, Rspo2, Tfap2a

## MP:0010941 abnormal foramen magnum morphology
Genes: Tbx15, Foxc1, Idua, Ank, Pth1r, Fgfrl1, Fgfr3

## MP:0010942 abnormal respiratory epithelium morphology
Genes: Errfi1, Nkx2-9, Stat6, Cby1, TP63

## MP:0010943 abnormal bronchus epithelium morphology
Genes: Adamtsl2, Hgsnat, Sftpc, Nkx2-9, Pam, Ank3, Hoxa5

## MP:0010958 abnormal tricarboxylic acid cycle
Genes: Cltrn, Ak1, Gpt2, Mmut, Park7, Sod2

## MP:0010959 abnormal oxidative phosphorylation
Genes: Trap1, Birc5, Cdk5rap1, Polg, Abcg2

## MP:0010961 increased compact bone mass
Genes: Nfe2, Gsk3b, Sost, Nos2

## MP:0010962 decreased compact bone mass
Genes: Pkd1, Cd40, Mgp, Lrp5, Cd40lg

## MP:0010964 increased compact bone volume
Genes: Gsk3b, Stat1, Galnt3, Thra, Sost, Gata1

## MP:0010965 decreased compact bone volume
Genes: Postn, Prdm5, Jak1

## MP:0010967 increased compact bone area
Genes: P2ry13, Socs2, Tnfrsf11a, Ctsk, Cav1, Pcolce, Sost, Esr1

## MP:0010970 abnormal compact bone lamellar structure
Genes: Csf1r, Col1a1, Igf2

## MP:0010976 small lung lobe
Genes: Vangl2, Fgf18, Celsr1, Cited2, Ptk7, Grhl2

## MP:0010977 fused right lung lobes
Genes: Fras1, Foxf1, Itga8, Mks1

## MP:0010978 absent ureteric bud
Genes: Gdf11, Eya1, Gdnf, Osr1, Lamc1, Gata3, Pax2

## MP:0010980 ectopic ureteric bud
Genes: Ret, Bmp4, Spry1, Lzts2, Pax2

## MP:0010981 abnormal branching involved in ureteric bud morphogenesis
Genes: Ret, Mmp17, Gpc3, Trps1, Spry1, Plxnb1, Gfra1

## MP:0010982 abnormal ureteric bud elongation
Genes: Bmp4, Grem1, Bcl2, Pbx1

